Organism: Drosophila melanogaster
Source: FlyEnrichr library GO Biological Process 2018
Set type: genes annotated to a Gene Ontology biological process

Genes (28):
ato boi botv Cad99C ci cos disp dlp eIF1A eRF1 fu Gprk2 hh ihog l(2)tid mirr nej pav ptc pxb rasp Roc1a sau shf smo
Sxl Trs20 Vps36

Set: smoothened signaling pathway (GO:0007224)
